pyridoxal 5'-phosphate salvage
Danio rerio, Gene Ontology annotations

Any process that generates pyridoxal 5'-phosphate, the active form of vitamin B6, from derivatives of it without de novo synthesis.

Identifier: GO:0009443
Synonyms: pyridoxal 5' phosphate salvage
Parent terms: is a pyridoxal 5'-phosphate biosynthetic process; is a metabolic compound salvage
Aspect: biological process
Evidence codes: IBA biological aspect of ancestor; IEA electronic annotation

Genes annotated directly (2):
- pdxka (pyridoxal (pyridoxine, vitamin B6) kinase a): involved in, IEA
- pdxkb (pyridoxal (pyridoxine, vitamin B6) kinase b): involved in, IEA; IBA
